ABCB5 (Homo sapiens): relations recorded in curated interaction databases

ABCB5 interacts with CCND2 (BioGRID) [PMID 28205554]; CD44 (BioGRID) [PMID 28205554]; EPHA2 (BioGRID) [PMID 28205554]; ERBB2 (BioGRID) [PMID 28205554]; FGFR4 (BioGRID) [PMID 28205554]; PPP1R15B (IntAct/BioGRID) [PMID 28514442]; PSMB5 (HPRD) [PMID 15488952]; PSMB9 (IntAct) [PMID 15488952]; RAF1 (BioGRID) [PMID 28205554]; RHBDD1 (BioGRID) [PMID 33961781]; STK11 (BioGRID) [PMID 28205554].